ZNF853 (zinc finger protein 853)
Homo sapiens, ChEA3 tissue library, circulatory

Content: genes co-expressed with the factor in samples of this tissue

Co-expressed genes (300):
GAL3ST3, SLC30A3, MATN2, EBF4, NTN1, MDK, CLU, PCDHB7, PRDM11, SEMA4C, PDE9A, ADGRL1, DLL1, ZNF467, LEPR, PHF8, AHCYL2, CNNM3, NREP, RHBDL3, ZNF711, NKAIN2, DUSP15, GJA4, CPXM1,
HAPLN3, TPT1, LINGO2, RTKN, PCDHB18P, RAMP2, RBP1, ITLN1, JPH3, TRO, RTN4RL1, PHF2, LAPTM4B, PTCH1, GPR146, BGN, TLE2, ADGRA2, GDF3, VGLL4, ASS1P11, PHC1, CERS4, IL11RA, IRF2BP2,
CLEC3B, NEK9, HDAC4, B3GNT3, SMO, CIRBP, AR, MMP28, ZNF608, ZNF423, USP51, MYCL, APLNR, CREBBP, RALGAPA2, COL23A1, NOP53, VWF, PATZ1, DNAJC5G, LAPTM4BP1, TMCC3, ADGRG6, PAN2, TNRC18,
AQP1, PIK3C2B, PROKR2, NPR1, ABLIM1, EIF3F, LTBP3, SERPINH1P1, KRT35, ACKR4, TRIM5, PIK3R3, MVB12B, ALKAL1, TMEM221, FOXF2, ZKSCAN1, CSTP2, TNFSF10, ZNF362, TSPAN12, BCAM, RPS6KA2, MDFI, GDPD5,
SEPTIN5, SHISA3, CTD-2033D24.2, SALL2, PLVAP, TMEM123, OBSCN-AS1, GATA3, ASRGL1, FGFBP3, KLHL13, MLLT1, RXRA, CTD-2545G14.7, ACTG1P12, USP44, MAGEH1, HOXA11, ERICH5, MAML1, CRAMP1, SLCO2A1, SCAP, HS6ST1P1, CYP39A1,
C1orf226, C1QTNF6, SH2D7, FNBP1, LDLRAD3, C5orf67, C1QTNF5, CADM4, RP11-680G24.4, NDRG4, PRRC2B, AC090954.5, RPL3P2, FRY, KCNK12, BMP4, BRD3, ZNF251, TMEM120A, LNX2, SPNS2, JCAD, WWC3, SLC44A5, PTCHD3P2,
PDZRN4, ANKS1A, NXN, ACE, MYRIP, SCARA3, ZNF496, SLC35D3, MMP24, RPS3AP53, ENTPD1, VWFP1, MKNK2, SPTAN1, NPPC, DEAF1, VPS51, SNRPN, GUCY1A1, FAM78A, ALDH7A1, ZFP3, PROCR, RP11-432N13.2, DAPK1,
NFATC1, ELK3, MYO15B, TLE3, FGD6, LRCOL1, OR10A3, SULF1, PRCP, COL9A2, LPIN2, RHOBTB1, ASPRV1, MAU2, PCDHGB7, RPL29P3, RPL13P12, REPIN1, CA11, PRICKLE1, LRP5, PCDHB12, AC114755.4, ZBED3, TSPYL3,
GKAP1, BMPR2, CEP68, MAGED2, CIC, OR8T1P, CFAP91, CST1, ZNF503, ATN1, SAP30L, EEF2, WWTR1, GTF2IRD1, EPAS1, NUMA1, GATA2, NMNAT3, ULK1, CACFD1, MANSC1, TGM2, ILRUN, AC060834.2, MMP15,
ABCC1, AQP5, KCTD12, CHRM1, ZFR, KDM2A, AC011043.1, CACHD1, ENHO, MLLT6, RP11-183G22.1, TSPAN18, NUS1P2, NLGN4Y, ABCB1, USP11, TVP23C-CDRT4, LIMCH1, WDR45BP1, VEZF1, SUMO1P3, MMP21, ZDHHC14, MTSS2, RPS15AP5,
PACS2, PKMP3, LTBP4, NINL, AC018738.2, AC111200.7, LRCH2, ADD1, HIP1, PRR12, SCGB3A1, CDC42BPB, PLSCR4, DAB2IP, CAND2, HOXA10, BLTP3A, RPL10, TRAPPC9, LATS2, CTDSP2, PLTP, SLC22A17, CPE, MTNAP1,
POTEF, USP22, SEMA6C, MIMS3P, FCGRT, RP11-475C16.1, ZNF358, KMT2B, TECPR2, ITLN2, CHD4, ZSWIM8, RP11-144C15.2, SPIN1, FREM1, HOXA7, RAB6B, BRD2, SLC35E2B, RP11-536P16.5, UBQLNL, CPNE5, SHC2, FOXP4, CHD3
